Organism: Homo sapiens
Source: Enrichr library ARCHS4 TFs Coexp
Set type: genes whose expression correlates most with the named gene across public RNA-seq samples
Resource: http://amp.pharm.mssm.edu/archs4

Genes (299):
SNRPB, CENPO, PSMC3, EIF5A, SMC5, GEMIN4, TARS1, DTL, STYX, CTPS1, RPL8, LMNB1, DDX39A, LYSMD2, CCT8, ZNF93, ZWINT, TAF7L, SF3B3, PRPS1, RACGAP1, PPP5C, TRAP1, MYBBP1A, KIF2C,
ATP5F1B, PRMT5, HECTD3, DOLPP1, RRP1B, HDAC1, ALKBH1, ATIC, XPO5, PLK1, PPP4C, POLD2, MLX, RP11-423H2.1, TPX2, ST13P6, PWP2, HASPIN, CCT5, IARS1, PSME3, RRP9, CSNK2B, MCM7, GPS1,
RRM2, PTBP1, MCM6, HNRNPL, IMPDH2, SPAG5, RAD54L, NUDT16L2P, GTPBP4, PPM1G, CHTF8, ENO1, RBM42, NAXE, TEAD4, MTHFD1, EIF3D, HNRNPAB, PIGO, GLRX2, ABCE1, URB2, GANAB, CCDC124, MCM5,
EXO1, CDC20, HSPA9, XRCC6, RECQL4, PSMD3, CDC25A, HNRNPM, RP4-641G12.4, RP11-355K23B.1, NUP153, NUP205, PARP1, TRMT1, RAB27B, CSE1L, MSH6, MRPL4, ZNF14, FANCI, EIF4EBP1, SMARCB1, EFTUD2, EMD, RPN1,
LSM4, VARS1, UBE2S, ATAD3A, ILF3, DNAJC11, YARS1, TRAPPC3, CAD, PDIA6, MTHFD2, TACC3, GART, TRAFD1, SHMT2, CCT2, CDK2, EIF3B, SSRP1, HNRNPK, CCT3, TOMM40, SLC39A1, GOT2, CHAF1A,
TIMELESS, CENPCP1, RPA1, LIG1, CCT7, RPL3, KHSRP, MRPL12, CDCA4, RRP1, LMNB2, ADRM1, PHB1, SRSF2, HCG4B, TUBA1B, NONO, RFC2, USP10, SNX17, EIF3G, CCNF, IPO4, PAICS, TTLL12,
CDCA5, PYCR1, FTSJ3, NUP62, SNRPA, BLMH, ESPL1, RBBP7, NOP2, KLHL27, THOC3, RP11-612J15.3, RFWD3, IFRD2, TYMS, PTGES3, AHCY, POLR2E, STIP1, AK2, ZNF169, CCDC86, HMGA1, SRSF7, TUBG1,
ANAPC1, TCF19, SNRNP40, ALYREF, EIF3C, MDH2, TUBB, KIFC1, WDR46, MCM2, PLEKHF1, DDX21, PKMYT1, ETF1, PUF60, PRELID1, EIF4H, CEP85, KANSL2, C1QBP, APEX1, CYC1, RAN, NCAPG2, SNW1,
SLC1A5, AMFR, TUFM, MCM3, NCAPD2, CCR6, SRSF1, NOP14, DKC1, AIFM1, EPRS1, NME2, RPS2P5, POLR1E, SUPT16H, SERBP1, C8orf33, UTP18, CCT6A, MTA2, MRPS34, NUP188, DYNC2I2, HNRNPF, PCNA,
CCT4, FEN1, RANBP1, SF3B4, ILF2, CCNA2, HSP90AB1, CDC37, PHF19, UNG, TEX261, PHB2, WDR5, DAXX, SAE1, PES1, PPIA, ALKBH8, INCENP, HSPD1, GLO1, NPM3, PSMD13, MGME1, RUVBL1,
PSMD2, PDCD11, PTGDR, DNAJC9, EARS2, BOP1, SIGLEC7, MAGT1, PA2G4, MYBL2, MCM4, ALDH18A1, HYI, RCC1, TRIM28, FOXM1, CDC45, TSR1, NSUN2, METTL17, WDR18, DDOST, PRMT1, POLD1, RALY,
PARP4P1, NOLC1, CDC6, CCDC121, TMPO, MAD2L2, RCC2, LDHB, SNRNP200, UBAP2L, ORC1, SRRT, NOC2L, DHX9, SRSF9, FARSA, HNRNPC, MRPL37, SLBP, EIF4G1, HJURP, MRPL16, RNPS1, PGAM1

Set: USP39 human tf ARCHS4 coexpression
